regulation of defecation (GO:2000292)
Caenorhabditis elegans, WormEnrichr library GO Biological Process GeneRIF Predicted zscore

Set type: genes predicted for the term from their co-expression with genes already linked to it

Genes (200):
ace-2, acs-5, acy-3, adah-1, adt-2, ampd-1, apa-2, atgp-1, B0303.11, bam-2, bar-1, blmp-1, C18B2.5, C26D10.6, C34F6.10, C38H2.2, cah-3, camt-1, catp-7, cccp-1, cdh-1, ceh-18, cest-26, cpna-1, cpz-2,
ctsa-2, daf-8, dapk-1, dct-6, deb-1, dec-7, dhcr-24, dlk-1, dnbp-1, dpyd-1, dre-1, dys-1, eef-1A.2, egl-10, egl-15, egl-19, egl-44, egl-8, eps-8, ets-4, F07A11.4, F09F7.5, F13D2.1, F14B8.5, F21C10.7,
F28C1.3, F46G10.2, F46H5.7, F54D1.6, F55H12.3, fard-1, fbl-1, fdgt-1, fln-2, frm-7, fshr-1, fut-8, gcp-2.1, gei-1, gid-2, gon-1, haf-4, hda-4, hex-2, hif-1, hir-1, hlb-1, hlh-30, hpo-34, ifb-1,
ifb-2, ifd-1, ifo-1, ifp-1, inx-16, ipla-7, itr-1, itx-1, jac-1, jph-1, K09A9.6, kcc-2, ketn-1, kin-1, kin-2, kin-29, klf-1, klp-4, kola-2, kola-5, kpc-1, let-805, lfe-2, lim-9, lin-14,
lin-17, lin-18, lin-2, lin-59, lrp-1, lrp-2, M04C3.1, mans-2, maph-1.1, math-26, math-3, math-4, mbl-1, mca-3, mct-4, mlk-1, mrp-1, mth-1, ncr-1, ncs-2, ncx-2, nep-17, nep-2, nep-22, nhl-1,
nhr-119, nhr-45, nkb-3, nrfl-1, pan-1, pat-12, pat-2, pcp-1, pde-6, pes-7, pgp-3, pitp-1, plc-1, plc-2, pry-1, ptp-1, ptp-3, ptr-21, R07E3.1, R09H10.5, rbc-1, rege-1, rig-6, rskn-2, saeg-1,
scav-1, shn-1, sma-10, sma-5, sma-9, smp-2, srap-1, sup-37, syg-1, T04B8.5, T12D8.9, T19D12.1, T21C9.6, T23F2.2, T28C6.7, tax-6, tep-1, tmem-184, tpa-1, tps-1, trak-1, tub-2, twk-8, unc-44, unc-52,
unc-53, unc-64, unc-68, unc-70, unc-73, unc-82, unc-83, vab-10, vab-19, vha-11, vha-15, vha-20, vhp-1, wdr-62, Y102A11A.3, Y32F6B.1, Y43C5A.2, Y43E12A.2, Y54F10AM.8, ZC190.4, zfh-2, zip-12, ZK121.2, ZK470.2, zoo-1
